Relations of Homo sapiens MAFK in curated interaction databases, through Pathway Commons

MAFK interacts with ASXL2 (BioGRID) [PMID 17083329]; ATF7 (BIND) [PMID 12805554]; BACH1 (BIND/IntAct/BioGRID/HPRD) [PMID 8887638, 12805554, 19011633, 22348305, 26496610, 28514442 and 2 more]; BACH2 (BIND/IntAct/BioGRID/HPRD) [PMID 8887638, 12805554, 29459360, 32296183, 33961781]; BATF3 (BIND) [PMID 12805554]; CALCOCO1 (BioGRID) [PMID 33961781]; CCDC6 (BioGRID) [PMID 33961781]; CEBPG (BIND) [PMID 12805554]; CEP44 (BioGRID) [PMID 33961781]; CREB3 (BIND) [PMID 12805554]; CREB5 (BIND) [PMID 12805554]; CREBBP (BioGRID) [PMID 18241676]; CUL3 (BioGRID) [PMID 35563538]; CUL4A (BioGRID) [PMID 30945288]; DDIT3 (BIND) [PMID 12805554]; DNMT3L (BioGRID) [PMID 24952347]; FANCD2 (BioGRID) [PMID 31180492]; H4C1 (BioGRID) [PMID 30804502]; H4C11 (BioGRID) [PMID 30804502]; H4C12 (BioGRID) [PMID 30804502]; H4C13 (BioGRID) [PMID 30804502]; H4C14 (BioGRID) [PMID 30804502]; H4C15 (BioGRID) [PMID 30804502]; H4C16 (BioGRID) [PMID 30804502]; H4C2 (BioGRID) [PMID 30804502].
MAFK interacts with H4C3 (BioGRID) [PMID 30804502]; H4C4 (BioGRID) [PMID 30804502]; H4C5 (BioGRID) [PMID 30804502]; H4C6 (BioGRID) [PMID 30804502]; H4C8 (BioGRID) [PMID 30804502]; H4C9 (BioGRID) [PMID 30804502]; HDAC1 (BioGRID) [PMID 18241676]; HDAC2 (BioGRID) [PMID 18241676]; HDAC3 (BioGRID) [PMID 18241676]; HIF1A (BioGRID) [PMID 18538669]; HNRNPH1 (BioGRID) [PMID 26760575]; HOXD12 (BioGRID) [PMID 11036080]; JUN (BIND) [PMID 12805554]; JUNB (BIND) [PMID 12805554]; JUND (BIND) [PMID 12805554]; KAT6A (BioGRID) [PMID 17083329]; MAFG (BIND/BioGRID) [PMID 12805554, 33961781]; MARS1 (HPRD) [PMID 9878398]; MYC (BioGRID) [PMID 32140074]; NFATC2 (BioGRID) [PMID 27637333]; NFE2 (BIND/HPRD) [PMID 8355703, 12805554]; NFE2L1 (BIND/BioGRID/HPRD) [PMID 12805554, 33961781]; NFE2L2 (BIND/IntAct/BioGRID/HPRD) [PMID 10747902, 11013233, 12805554, 21988832, 23737527, 32296183 and 2 more]; NFE2L3 (BIND/IntAct/BioGRID/HPRD) [PMID 10037736, 12805554, 28514442, 33961781]; PARP1 (BioGRID) [PMID 24140708].
MAFK interacts with RELA (BioGRID) [PMID 18241676]; SMAD3 (BioGRID) [PMID 23737527]; TP53 (BioGRID) [PMID 19011633]; ZBTB24 (BioGRID) [PMID 33961781].
MAFK is in a complex with BACH1 (IntAct) [PMID 14681455, 19011633, 23661758, 28186491, 33809182, 33897412]; BACH2 (IntAct) [PMID 14681455, 23661758, 27052415, 28186491].